# PMC3009535__F3

Organism: Homo sapiens
Source: Harmonizome dataset PFOCR Pathway Figure Associations 2023
Set type: pathway

Functional module of the CXC chemokine pathway uniquely identified by NeMo (Pathway Figure Optical Character Recognition, )

Genes (14):
PRKCA, PLA2G4A, PLA2G2E, GNA11, GNA12, PLA2G2F, PLA2G2A, PLA2G2D, PLA2G3, PLA2G6, GNA13, PLA2G5, PLA2G10, PRKCD

Study: PMC3009535
Link: https://pfocr.wikipathways.org/figures/PMC3009535__F3.html
